Phenotype: resistance to chemicals: increased (molasses)
Species: Saccharomyces cerevisiae S288C
Database: Saccharomyces Genome Database phenotype annotations
Parent terms: is a resistance to chemicals: increased

Genes whose perturbation gives this phenotype (1):
- RTM1: overexpression, classical genetics PMID:7672593
